GO term: pulmonary myocardium development
Species: Macaca mulatta
Database: Gene Ontology annotations
Description: The progression of the pulmonary myocardium over time, from its initial formation to the mature structure. The pulmonary myocardium is the myocardial tissue present in the pulmonary vein.
Identifier: GO:0003350
Parent terms: is a striated muscle tissue development; part of venous blood vessel development
Aspect: biological process
Evidence codes: IEA electronic annotation

Genes annotated directly (1):
- SEMA3C (semaphorin 3C): involved in, IEA
